# cytidine transmembrane transporter activity

Organism: Homo sapiens
Source: Gene Ontology annotations
Aspect: molecular function
Evidence codes: IDA direct assay; TAS traceable author statement

Enables the transfer of cytidine, cytosine riboside, from one side of a membrane to the other.

Genes annotated directly (4):
- SLC29A3 (solute carrier family 29 member 3): enables, IDA PMID:19164483
- SLC29A2 (solute carrier family 29 member 2): enables, IDA PMID:10722669; IDA PMID:12590919; IDA PMID:21795683
- SLC28A1 (solute carrier family 28 member 1): enables, TAS (has target start location external side of plasma membrane; has target end location cytoplasmic side of plasma membrane) PMID:22813716
- SLC29A1 (solute carrier family 29 member 1 (Augustine blood group)): enables, IDA PMID:10722669

Identifier: GO:0015212
Parent terms: is a pyrimidine nucleoside transmembrane transporter activity
